regulation of protein ADP-ribosylation
Mus musculus, Gene Ontology annotations

Any process that modulates the frequency, rate or extent of protein ADP-ribosylation. Protein ADP-ribosylation is the transfer, from NAD, of ADP-ribose to protein amino acids.

Identifier: GO:0010835
Synonyms: regulation of protein amino acid ADP-ribosylation
Parent terms: is a regulation of transferase activity
Child terms with annotated genes: negative regulation of protein ADP-ribosylation (1)
Aspect: biological process
Evidence codes: IMP mutant phenotype; ISS sequence or structural similarity

Genes annotated directly (2):
- Spindoc (spindlin interactor and repressor of chromatin binding): involved in, IMP PMID:34737271
- Pum3 (pumilio RNA-binding family member 3): involved in, ISS

Further genes annotated to more specific terms (1):
- Banf1 (BAF nuclear assembly factor 1)
